mir26b
Homo sapiens, Harmonizome dataset GeneRIF Biological Term Annotations

microRNA 26b. microRNAs (miRNAs) are short (20-24 nt) non-coding RNAs that are involved in post-transcriptional regulation of gene expression in multicellular organisms by affecting both the stability and translation of mRNAs. miRNAs are transcribed by RNA polymerase II as part of capped and polyadenylated primary transcripts (pri-miRNAs) that can be either protein-coding or non-coding. The primary transcript is cleaved by the Drosha ribonuclease III enzyme to produce an approximately 70-nt stem-loop precursor miRNA (pre-miRNA), which is further cleaved by the cytoplasmic Dicer ribonuclease to generate the mature miRNA and antisense miRNA star (miRNA*) products. The mature miRNA is incorporated into a RNA-induced silencing complex (RISC), which recognizes target mRNAs through imperfect base pairing with the miRNA and most commonly results in translational inhibition or destabilization of the target mRNA. The RefSeq represents the predicted microRNA stem-loop. [provided by RefSeq, Sep 2009] (NCBI Entrez Gene Database, 407017)

Set type: biological term
Association: gene-biological term associations from literature-supported statements describing functions of genes
Measurement: association by literature curation

Genes (16):
- TAB3 (TGF-beta activated kinase 1 (MAP3K7) binding protein 3)
- NR2C2 (nuclear receptor subfamily 2 group C member 2)
- BDNF (brain derived neurotrophic factor)
- CHORDC1 (cysteine and histidine rich domain containing 1)
- SLC7A11 (solute carrier family 7 member 11)
- ATF2 (activating transcription factor 2)
- MIR128-1 (microRNA 128-1)
- AKT1 (AKT serine/threonine kinase 1)
- CHD1 (chromodomain helicase DNA binding protein 1)
- USP9X (ubiquitin specific peptidase 9 X-linked)
- MIR26B (microRNA 26b)
- NAMPT (nicotinamide phosphoribosyltransferase)
- NFKB1 (nuclear factor kappa B subunit 1)
- EPHA2 (EPH receptor A2)
- PTEN (phosphatase and tensin homolog)
- MIR26A1 (microRNA 26a-1)
